galactose 1-dehydrogenase (NADP+) activity
Mus musculus, Gene Ontology annotations

Catalysis of the reaction: D-galactose + NADP+ = D-galactonolactone + NADPH.

Identifier: GO:0047910
Parent terms: is a oxidoreductase activity, acting on the CH-OH group of donors, NAD or NADP as acceptor
Aspect: molecular function
Evidence codes: IEA electronic annotation; ISS sequence or structural similarity

Genes annotated directly (1):
- Dhdh (dihydrodiol dehydrogenase): enables, IEA; ISS
